# interstitial lung disease 2

Organism: Homo sapiens
Source: Rat Genome Database disease ontology annotations
Evidence codes: IAGP association of genotype and phenotype

An interstitial lung disease pulmonary fibrosis that is characterized by scarring of the lung and that has material basis in heterozygous mutation in the SFTPA2 gene on chromosome 10q22.

Genes annotated directly (7):
- ABCA3 (ATP binding cassette subfamily A member 3): IAGP from ClinVar PMID:18024538; IAGP from ClinVar PMID:25741868
- IL1RN (interleukin 1 receptor antagonist): IAGP from ClinVar PMID:16199547
- MUC5B (mucin 5B, oligomeric mucus/gel-forming): IAGP from ClinVar; IAGP from ClinVar PMID:25741868; IAGP from ClinVar PMID:28492532 | susceptibility, IAGP from OMIM
- SFTPA1 (surfactant protein A1): IAGP from ClinVar PMID:25741868
- SFTPA2 (surfactant protein A2): IAGP from ClinVar; IAGP from OMIM; IAGP from ClinVar PMID:16292672; 3 more
- SFTPC (surfactant protein C): IAGP from ClinVar; IAGP from ClinVar PMID:15039969; IAGP from ClinVar PMID:18383112
- TERT (telomerase reverse transcriptase): IAGP from ClinVar PMID:15814878; IAGP from ClinVar PMID:16199547; IAGP from ClinVar PMID:16247010; 6 more

Genes annotated directly: IAGP from ClinVar (7):
- CTC1 (CST telomere replication complex component 1)
- DTNBP1 (dystrobrevin binding protein 1)
- HPS4 (HPS4 biogenesis of lysosomal organelles complex 3 subunit 2)
- LAMA3 (laminin subunit alpha 3)
- MMP1 (matrix metallopeptidase 1)
- MMP19 (matrix metallopeptidase 19)
- RTKN2 (rhotekin 2)

Identifier: DOID:0060971
Synonyms: ILD2
Parent terms: is a autosomal dominant disease; is a interstitial lung disease
